microRNA set: CGCGCCC
Species: Homo sapiens
Database: miEAA, miRBase Seed family mature

microRNAs (1):
- hsa-miR-1292-3p
